Organism: Rattus norvegicus
Source: Gene Ontology annotations
Aspect: biological process
Evidence codes: IBA biological aspect of ancestor; IEA electronic annotation; IMP mutant phenotype; ISO sequence orthology; ISS sequence or structural similarity; TAS traceable author statement

Genes annotated directly (15):
- Acr (acrosin): involved in, TAS PMID:12398221; TAS PMID:8037773; ISS; IEA; 1 more
- Adcy3 (adenylate cyclase 3): involved in, ISS; ISO
- Tex46 (testis expressed 46): involved in, IBA; IEA; ISO
- Itpr1 (inositol 1,4,5-trisphosphate receptor, type 1): involved in, ISS; ISO
- Cecr2 (CECR2, histone acetyl-lysine reader): acts upstream of or within, ISO | involved in, IBA
- Spa17 (sperm autoantigenic protein 17): involved in, IEA
- Hyal5 (hyaluronoglucosaminidase 5): involved in, IEA
- Fetub (fetuin B): involved in, ISS; ISO
- Hexb (hexosaminidase subunit beta): acts upstream of or within, ISO | involved in, ISS; IEA; ISO
- Izumo1r (IZUMO1 receptor, JUNO): involved in, ISS; IEA; ISO
- Prnd (prion like protein doppel): involved in, IBA; IEA; ISO
- Wdr54 (WD repeat domain 54): involved in, IMP PMID:37951137
- Ccdc136 (coiled-coil domain containing 136): involved in, IBA; ISO
- Cd9 (CD9 molecule): involved in, ISS; IEA; ISO
- Spam1 (sperm adhesion molecule 1): acts upstream of or within, ISO | involved in, IEA

Genes annotated directly: acts upstream of or within, ISO (72):
Adam3, Antxr2, Ap3b1, Ar, Ash1l, Axdnd1, Bbof1, C4bpa, C5h1orf94, Catspert, Ccdc146, Ccdc159, Ccdc183, Ccdc188, Ccno, Cep112, Cep70, Cep78, Cfap119, Cfap206, Cfap52, Cfap57, Cfap70, Clgn, Clpsl2,
Cntln, Col6a1, Crkl, Cwf19l2, Cylc1, Cylc2, Dcaf8, Drc1, Fam170a, Fance, Fancl, Fbxo24, Foxl2, Frey1, Fsip1, Garin3, Garin5a, Garin5b, Gmnc, Hoxa10, Hoxa11, Hoxa9, Hoxd10, Hoxd11, Hoxd9,
Hps1, Iqch, Iqcn, Kdm5b, Kmt2c, Lrrc46, Lrriq1, Lypd4, Mcidas, Odad3, Poc1b, Rabl2, Rnase10, Sec23ip, Slirp, Smad4, Snu13, Spaca7, Tarbp2, Umodl1, Wdr48, Wt1

Genes annotated directly: involved in, ISO (4):
Pikfyve Npm2 Npr2 Slc22a16

Genes annotated directly: involved in, IBA (4):
- Trpc2 (transient receptor potential cation channel subfamily C member 2)
- Trpc3 (transient receptor potential cation channel, subfamily C, member 3)
- Trpc7 (transient receptor potential cation channel, subfamily C, member 7)
- Xndc1n (XRCC1 N-terminal domain containing 1, N-terminal like)

Further genes annotated to more specific terms (92):
Abhd2, Adam1a, Adam1b, Adam2, Adam24, Adam32, Adam5, Aldoa, Arsa, Astl, Atp8b3, B4galt1, Camk2b, Cast, Catsper1, Cct2, Cct3, Cct4, Cct5, Cct6a, Cct7, Cct8, Dcst1, Dcst2, Dkkl1,
Eqtn, Fer1l5, Fimp1, Garin1b, Garin2, Glipr1l1, Glra1, Glrb, H1f6, Hspa1a, Hspa1b, Hspa1l, Hyal3, Iftap, Izumo1, Lcn6, Ly6k, Lyzl4, Lyzl6, Myh9, Nlrp5, Pcsk4, Pithd1, Plat, Plcb1,
Plcd4, Plcz1, Ppp3cc, Ppp3r2, Prss37, Prss55, Rab3a, Rims1, Smcp, Sofu1, Spaca3, Spaca4, Spaca5, Spaca6, Spata46, Spesp1, Sppl2c, Stx2, Syt6, Syt8, Tbxt, Tcp1, Tex101, Tmem81, Tmem95,
Tmprss12, Tnp2, Tpst2, Trim36, Ubap2l, Ube3a, Unc13b, Vdac2, Wee2, Zan, Zp1, Zp2, Zp3, Zp3r, Zp4, Zpbp, Zpbp2

GO term: single fertilization
The union of male and female gametes to form a zygote.
Identifier: GO:0007338
Parent terms: is a fertilization
Child terms with annotated genes: acrosome reaction (27); penetration of zona pellucida (15); fusion of sperm to egg plasma membrane involved in single fertilization (24); egg activation (14); sperm-egg recognition (60); sperm entry (1); female pronucleus assembly (1); penetration of cumulus oophorus (1)
